COP_43, allen brain
Homo sapiens, Human Reference Atlas ASCT+B tables

Located in: brain
Organ: allen brain
References: Siletti, Kimberly et al. 2022. "Transcriptomic diversity of cell types across the adult human brain." bioRxiv. https://doi.org/10.1101/2022.10.12.511898; https://doi.org/10.1101/2022.10.12.511898

Gene markers (2):
- MOBP (myelin associated oligodendrocyte basic protein)
- SLC5A11 (solute carrier family 5 member 11)
